Organism: Homo sapiens
Source: Harmonizome dataset CCLE Cell Line Gene Expression Profiles
Set type: cell line
Association: gene-cell line associations by differential expression of gene across cell lines
Measurement: gene expression by microarray

High expression (194):
RXFP2, CCL11, CCL7, IGSF5, SEMA5A, TNPO3, COL5A3, TERB2, NTF3, COL3A1, KBTBD2, ISLR, POSTN, BMP2, OXT, OLFM2, PDGFRL, NTM, COLEC12, PCDHB12, PAK6-AS1, ALPL, MSR1, ARL2BP, LUM,
IFT22, RALA, GLT8D2, COL6A6, MMP2, CCN6, ADAMTS12, PLAC1, AHRR, COL8A2, PKIG, CD163, ARHGEF40, MAGI2-AS3, VCAN, LRIG1, SFRP4, GDF5, MC5R, CNPY4, VAT1L, MMP1, IRX1, ACO1, SNORD114-3,
ADAMTS14, MMP14, LRRC2, CCL8, RIPK4, SFRP2, IDO1, HTR1F, CEP89, COL14A1, PCOLCE, SNED1, CDC42EP2, ASPN, LOC284950, CCN4, SLC14A1, HYCC1, HAPLN1, LAMA4, PDP1, FKBP14, SECTM1, VIPR1, EDN3,
BACH1, HHIP, CD34, LOC145783, PTH1R, GALNT15, C1S, SUGCT, INHBA, SVEP1, LRRN4CL, LOC642852, PIGT, C7orf57, PENK, SHROOM2, APP, UNC45B, FNDC1, ITPRIP, MT1M, LHX9, LINC00323, NFIX, DENND2A,
EPHA5, CNTNAP1, LOC375196, BBOF1, ATP9B, MAP3K7CL, PLAGL1, COPS8, DPT, COL16A1, IL24, C9, FABP3, CCL2, C3orf80, SERTAD3, PCP4, COX7A1, RECQL, NDNF, TMEM67, NPAS3, IQCK, NKD2, GRK5,
BDKRB2, DNAJC30, CRISPLD2, IFFO1, C8orf48, ENOX1, SRR, KANK2, FAP, GLIS2, LOC100130705, VIT, PDPN, GRIN2A, TEX26-AS1, RCN3, NETO1, LINC02880, FGFBP2, C1R, DOCK1, ASIP, ZZZ3, MARCKS, DPYD,
COL10A1, ZKSCAN5, LPAR1, BANP, TNFSF18, KAZALD1, TMEM132B, ACVR1, ASPHD2, TMIE, SSPN, DACT3, FAR2, COL6A3, MGC24103, ZFYVE1, COMP, LINC01561, ADAMTS5, DCN, HYMAI, CNIH3, RGCC, ENTREP2, TMEM119,
ST7L, SCARF2, LOXL1, ZSWIM8, LAMB4, MEG3, COL6A1, FRMD6, PLAC9, FAM225A, EDN1, GLT8D1, SGCE, ABCA6, LOC100286925, PDZRN3, ODF2L, CXCL6, STYXL1

Low expression (241):
SPTB, LOC100506083, LOC100288637, LGALS12, RBMX2, IL38, GSR, NDUFA2, KLHL8, TECRL, SULT1C4, RASL11B, COX7B, HUWE1, PPA2, EIF4E, FOLR3, VBP1, BEND4, LAMA1, ACVR2B, LAS1L, PLA2G12A, SEMA4B, OR1F1,
PPP1CB, FAM199X, CHP2, TIMM17B, C1QC, GREP1, COX7C, NMBR, PGK1, MECP2, ATOH1, TYRO3P, CD160, METAP1, PPAT, TRAV8-6, ABCC6, PHF6, NDUFA1, TRAV13-2, SERPINA5, GCNT3, LOC284632, ITGA7, NDUFB4,
LETM1, PDK1, GMNC, HDAC8, KCNC3, NDUFB11, LRRC8B, MAGEA8, IDH3G, EDDM3B, NDST3, APOH, SERBP1, CDRT15L2, LRBA, ISOC1, SERPINA4, FAM184B, THOC2, NCBP2, LMTK3, NT5DC1, KLRC4, SOSTDC1, ACYP1,
NKRF, ABO, SLC51B, WFDC11, SLC25A5, FAM162A, LACRT, SDHC, UBE2O, PTTG2, BPI, IQCF3, PRICKLE3, CDCA7L, HELZ, ZP1, CROCCP3, LOC93622, CNOT6, UBE2DNL, FCGR3B, LRRC71, LOC100507194, AK2, ARID1B,
KCNJ2-AS1, CCDC7, NFYC, STMN2, CTBP1, MYLK3, GKAP1, CTTNBP2, BCAP31, SUMO4, DOT1L, SMG7, TSNAX, CD226, MYH4, REG3A, ZBTB33, LOC339807, LINC00299, GPR20, FOCAD, CPLX3, TSNARE1, CIMIP6, ACOT11,
ZNF76, LCP2, INPP5B, CCR3, LARP1, MTLN, GRPEL2, C11orf65, LOC100505878, GABRQ, MMGT1, OR2K2, MTMR1, LIPC, GNG3, ZNF280C, HTR1B, PKP4, ARHGEF5, MSL2, WNT2B, APOBEC2, ADCY8, TMEM38B, HSPA9,
LOC100130872, PAICS, ZNF749, PPP2R5A, ARGLU1, PHF8, ARFIP2, KCNIP1, AIMP1, SPINK7, BEND3, ZNF597, PHOSPHO1, RASIP1, MYL1, G3BP2, SKP1, GRHL2, TALDO1, TMA16, GLP2R, EEFSEC, FKBP5, SACK1F, LINC00545,
TCOF1, AKNA, GPD1L, CCDC125, LHX3, SPICE1, SMG5, NIPAL3, ENSA, DRD1, CELF1, SST, DHCR7, FAM90A1, TRARG1, ABCG4, ZMYM3, NUP58, EAF2, PROM1, B4GALT3, CREG1, LOC100506790, WIPF3, DDX41,
CLINT1, MIF, ERMP1, NCAM2, SOX3, MKNK2, SLC50A1, PRDM7, OR5P3, POU6F2, LOC100507670, PLS1, CCDC171, NOL10, TGM5, TBL1XR1, HPRT1, WBP2, TEX101, FLT3, HSD17B4, OTUD3, LRP8, FAM186A, CNOT11,
C22orf31, NDUFS5, PLCXD1, ANKRD23, SLC6A18, ATP5ME, ERP29, RBM4B, NPFFR2, LINC00862, PPIP5K1, CHCHD6, LINC00163, TEDDM1, NDUFA7, UVSSA

Set: OUMS27
cell line derived from bone (Cancer Cell Line Encyclopedia)
